HPO Gene-Disease Associations
Organism: Homo sapiens
Source: Harmonizome
Phenotype-causing gene mutations of human phenotypes from disease knowledgebases

## anterior open bite
Genes: AMELX, MMP20, SACK1H

## rectoperineal fistula
The presence of a fistula between the perineum and the rectum. (Human Phenotype Ontology, HP_0004792)
Genes: SALL1

## axial dystonia
A type of dystonia that affects the midline muscles, i.e., the chest, abdominal, and back muscles. (Human Phenotype Ontology, HP_0002530)
Genes: MAPT, PPP2R2B

## anisocoria
Anisocoria, or unequal pupil size, may represent a benign physiologic variant or a manifestation of disease. (Human Phenotype Ontology, HP_0009916)
Genes: AAAS, GMPPA, TMEM67

## dense calvaria
An abnormal increase of density of the bones making up the calvaria. (Human Phenotype Ontology, HP_0000250)
Genes: HGSNAT, NAGLU, SGSH

## deviated nasal septum
Positioning of the nasal septum to the right or left in contrast to the normal midline position of the nasal septum. (Human Phenotype Ontology, HP_0004411)
Genes: CREBBP, NF1

## hypolipidemia
Genes: ANGPTL3, APOC3, SLC39A4

## trimethylaminuria
Increased concentration of trimethylamine in the urine. (Human Phenotype Ontology, HP_0003614)
Genes: FMO3

## partial absence of thumb
The absence of a phalangeal segment of a thumb. (Human Phenotype Ontology, HP_0009659)
Genes: FGF10, FGFR2, FGFR3

## acantholysis
The loss of intercellular connections, such as desmosomes, resulting in loss of cohesion between keratinocytes. (Human Phenotype Ontology, HP_0100792)
Genes: ATP2C1, DSG1, DSP, HLA-B, KRT2

## calcinosis
A calcium metabolism disease that is the result of the formation of calcium deposits in any soft tissue. (Human Disease Ontology, DOID_182)
Genes: CASR, LBR, LMNA

## axial muscle weakness
Reduced strength of the axial musculature (i.e., of the muscles of the head and neck, spine, and ribs). (Human Phenotype Ontology, HP_0003327)
Genes: BICD2, BIN1, RYR1, SELENON, SPEG

## hematemesis
The vomiting of blood. (Human Phenotype Ontology, HP_0002248)
Genes: ACVRL1, ENG, WAS

## cervical ribs
A supernumerary rib developing from an abnormal enlargement of the costal element of the C7 vertebra. (Human Phenotype Ontology, HP_0000891)
Genes: ANKRD11, GPC3, RBM8A, RUNX2

## blepharochalasis
Genes: ADAMTS2

## neurofibrosarcoma
Genes: NF1, PTPN11

## cervical instability
Genes: NOTCH2

## anuria
Genes: ACE, AGT, AGTR1, REN

## bladder fistula
The presence of a fistula connecting the urinary bladder to another organ or the skin. The fistula can involve the bowel, the vagina, or rarely, the skin. (Human Phenotype Ontology, HP_0004321)
Genes: MKKS, POR

## hyperlysinemia
An amino acid metabolic disorder that involves an abnormal increase of lysine in the blood. (Human Disease Ontology, DOID_9274)
Genes: AASS, DECR1

## urinary retention
Inability to completely empty the urinary bladder during the process of urination. (Human Phenotype Ontology, HP_0000016)
Genes: HMBS, PRNP

## priapism
A peripheral vascular disease characterized by blood trapped in the penis that is unable to drain. (Human Disease Ontology, DOID_9286)
Genes: HBB

## hemothorax
The presence of blood in the pleural space. (Human Phenotype Ontology, HP_0012151)
Genes: SERPINF2

## temperature instability
Disordered thermoregulation characterized by an impaired ability to maintain a balance between heat production and heat loss, with resulting instability of body temperature. (Human Phenotype Ontology, HP_0005968)
Genes: ALG11, DDC, NDN, SNRPN

## proboscis
1: The trunk of an elephant; also: any long flexible snout. 2: Any of various elongated or extensible tubular processes as the sucking organ of a butterfly of the oral region of an invertebrate. (BRENDA Tissue and Enzyme Source Ontology, BTO_0001117)
Genes: SHH

## dysphasia
Genes: ATP1A2, CACNA1A, GRIN2A, GRN, L2HGDH, VCP

## digenic inheritance
A type of multifactorial inheritance governed by the simultaneous action of two gene loci. (Human Phenotype Ontology, HP_0010984)
Genes: GDF3, GDF6, GJB2, GJB3, GJB6, SMCHD1

## normal interictal eeg
Genes: PRRT2, SCN2A

## hyperprolinemia
An increased concentration of proline in the blood. (Human Phenotype Ontology, HP_0008358)
Genes: ALDH4A1, PRODH

## kernicterus
Genes: UGT1A1

